Organism: Homo sapiens
Source: DSigDB
Evidence: kinase inhibitor profiling, LINCS panel

Targets (45):
- ABL1 (ABL proto-oncogene 1, non-receptor tyrosine kinase): 12.0% of control activity at 10uM
- ALK (ALK receptor tyrosine kinase): 4.5% of control activity at 10uM
- AXL (AXL receptor tyrosine kinase): 8.6% of control activity at 10uM
- CAMKK2 (calcium/calmodulin dependent protein kinase kinase 2): 6.5% of control activity at 10uM
- CHEK2 (checkpoint kinase 2): 14.0% of control activity at 10uM
- CLK1 (CDC like kinase 1): 0.7% of control activity at 10uM
- CLK2 (CDC like kinase 2): 4.6% of control activity at 10uM
- CLK3 (CDC like kinase 3): 8.3% of control activity at 10uM
- CLK4 (CDC like kinase 4): 5.5% of control activity at 10uM
- COQ8A (coenzyme Q8A): 0.1% of control activity at 10uM
- COQ8B (coenzyme Q8B): 0.0% of control activity at 10uM
- EGFR (epidermal growth factor receptor): 2.9% of control activity at 10uM; 0.6% of control activity at 10uM; 0.3% of control activity at 10uM; 0.2% of control activity at 10uM
- EPHA1 (EPH receptor A1): 15.0% of control activity at 10uM
- EPHA7 (EPH receptor A7): 15.0% of control activity at 10uM
- ERBB4 (erb-b2 receptor tyrosine kinase 4): 0.6% of control activity at 10uM
- FER (FER tyrosine kinase): 0.6% of control activity at 10uM
- FES (FES proto-oncogene, tyrosine kinase): 2.3% of control activity at 10uM
- FLT3 (fms related receptor tyrosine kinase 3): 5.2% of control activity at 10uM; 11.0% of control activity at 10uM; 13.0% of control activity at 10uM
- FRK (fyn related Src family tyrosine kinase): 6.6% of control activity at 10uM
- GAK (cyclin G associated kinase): 2.5% of control activity at 10uM
- IGF1R (insulin like growth factor 1 receptor): 0.7% of control activity at 10uM
- INSR (insulin receptor): 0.1% of control activity at 10uM
- INSRR (insulin receptor related receptor): 1.2% of control activity at 10uM
- LCK (LCK proto-oncogene, Src family tyrosine kinase): 14.0% of control activity at 10uM
- LTK (leukocyte receptor tyrosine kinase): 0.6% of control activity at 10uM
- MAPK8 (mitogen-activated protein kinase 8): 4.1% of control activity at 10uM
- MKNK2 (MAPK interacting serine/threonine kinase 2): 14.0% of control activity at 10uM
- MYLK (myosin light chain kinase): 5.0% of control activity at 10uM
- MYO3A (myosin IIIA): 15.0% of control activity at 10uM
- PHKG1 (phosphorylase kinase catalytic subunit gamma 1): 12.0% of control activity at 10uM
- PHKG2 (phosphorylase kinase catalytic subunit gamma 2): 13.0% of control activity at 10uM
- PLK4 (polo like kinase 4): 2.8% of control activity at 10uM
- PTK2 (protein tyrosine kinase 2): 0.0% of control activity at 10uM
- PTK2B (protein tyrosine kinase 2 beta): 0.2% of control activity at 10uM
- PTK6 (protein tyrosine kinase 6): 3.0% of control activity at 10uM
- ROS1 (ROS proto-oncogene 1, receptor tyrosine kinase): 3.2% of control activity at 10uM
- RPS6KA6 (ribosomal protein S6 kinase A6): 9.0% of control activity at 10uM
- SLC12A7 (solute carrier family 12 member 7): 13.0% of control activity at 10uM
- SLK (STE20 like kinase): 2.6% of control activity at 10uM
- SRMS (src-related kinase lacking C-terminal regulatory tyrosine and N-terminal myristylation sites): 7.3% of control activity at 10uM
- STK32B (serine/threonine kinase 32B): 3.7% of control activity at 10uM
- STK33 (serine/threonine kinase 33): 4.5% of control activity at 10uM
- TNK1 (tyrosine kinase non receptor 1): 3.8% of control activity at 10uM
- TNK2 (tyrosine kinase non receptor 2): 0.2% of control activity at 10uM
- TTK (TTK protein kinase): 7.0% of control activity at 10uM

Compound: HG-5-88-01
